Organism: Rattus norvegicus
Source: Gene Ontology annotations
Aspect: molecular function
Evidence codes: IEA electronic annotation; ISO sequence orthology; ISS sequence or structural similarity

Genes annotated directly (1):
- Cyp21a1 (cytochrome P450, family 21, subfamily a, polypeptide 1): enables, ISS; IEA; ISO

GO term: 17-hydroxyprogesterone 21-hydroxylase activity
Catalysis of the reaction: 17alpha-hydroxyprogesterone + O2 + reduced [NADPH--hemoprotein reductase] = 11-deoxycortisol + H+ + H2O + oxidized [NADPH--hemoprotein reductase].
Identifier: GO:0103069
Parent terms: is a steroid 21-monooxygenase activity
